Disease: craniosynostosis 1
Species: Homo sapiens
Database: Alliance of Genome Resources disease annotations
Description: A craniosynostosis that has material basis in heterozygous mutation in the TWIST1 gene on chromosome 7p21.
Identifier: DOID:0061010
Synonyms: craniosynostosis type 1; CRS1; TWIST1-related craniosynostosis
Parent terms: is a autosomal dominant disease; is a craniosynostosis
Evidence codes: IAGP association of genotype and phenotype

Associated genes (1):
- TWIST1 (twist family bHLH transcription factor 1): implicated, IAGP
